Organism: Homo sapiens
Source: Enrichr library Orphanet Augmented 2021
Set type: genes associated with a disease
Resource: http://www.orphadata.org/

Genes (101):
- TCIRG1 (T cell immune regulator 1, ATPase H+ transporting V0 subunit a3)
- TWF2 (twinfilin actin binding protein 2)
- BORCS6 (BLOC-1 related complex subunit 6)
- BRMS1 (BRMS1 transcriptional repressor and anoikis regulator)
- PPP6R1 (protein phosphatase 6 regulatory subunit 1)
- LIME1 (Lck interacting transmembrane adaptor 1)
- SHARPIN (SHANK associated RH domain interactor)
- RPUSD1 (RNA pseudouridine synthase domain containing 1)
- R3HDM4 (R3H domain containing 4)
- TMEM86B (transmembrane protein 86B)
- SCO2 (synthesis of cytochrome C oxidase 2)
- RBCK1 (RANBP2-type and C3HC4-type zinc finger containing 1)
- TNIP2 (TNFAIP3 interacting protein 2)
- RELB (RELB proto-oncogene, NF-kB subunit)
- IKBKG (inhibitor of nuclear factor kappa B kinase regulatory subunit gamma)
- CSK (C-terminal Src kinase)
- LMF2 (lipase maturation factor 2)
- RNF166 (ring finger protein 166)
- TOR2A (torsin family 2 member A)
- TEPSIN (TEPSIN adaptor related protein complex 4 accessory protein)
- TSC22D4 (TSC22 domain family member 4)
- CHMP6 (charged multivesicular body protein 6)
- VPS9D1 (VPS9 domain containing 1)
- MAP3K11 (mitogen-activated protein kinase kinase kinase 11)
- SPATA2L (spermatogenesis associated 2 like)
- SIRT7 (sirtuin 7)
- TMUB1 (transmembrane and ubiquitin like domain containing 1)
- SPSB3 (splA/ryanodine receptor domain and SOCS box containing 3)
- GMIP (GEM interacting protein)
- CHMP1A (charged multivesicular body protein 1A)
- PPP1R35 (protein phosphatase 1 regulatory subunit 35)
- VASP (vasodilator stimulated phosphoprotein)
- ZDHHC12 (zDHHC palmitoyltransferase 12)
- YIF1B (Yip1 interacting factor homolog B, membrane trafficking protein)
- ARMC7 (armadillo repeat containing 7)
- ARHGEF1 (Rho guanine nucleotide exchange factor 1)
- BAX (BCL2 associated X, apoptosis regulator)
- CNPY3 (canopy FGF signaling regulator 3)
- ARAF (A-Raf proto-oncogene, serine/threonine kinase)
- MIGA2 (mitoguardin 2)
- PRR14 (proline rich 14)
- DNAJC4 (DnaJ heat shock protein family (Hsp40) member C4)
- OAZ1 (ornithine decarboxylase antizyme 1)
- TEN1 (TEN1 subunit of CST complex)
- ZC3H3 (zinc finger CCCH-type containing 3)
- SCAND1 (SCAN domain containing 1)
- RASSF1 (Ras association domain family member 1)
- PPP4C (protein phosphatase 4 catalytic subunit)
- PAXX (PAXX non-homologous end joining factor)
- MSRB1 (methionine sulfoxide reductase B1)
- RGS19 (regulator of G protein signaling 19)
- SLC10A3 (solute carrier family 10 member 3)
- AMDHD2 (amidohydrolase domain containing 2)
- TGFB1 (transforming growth factor beta 1)
- ABCD1 (ATP binding cassette subfamily D member 1)
- ZNF408 (zinc finger protein 408)
- RHOG (ras homolog family member G)
- ORAI1 (ORAI calcium release-activated calcium modulator 1)
- COPE (coat protein complex I subunit epsilon)
- ZGPAT (zinc finger CCCH-type and G-patch domain containing)
- TYK2 (tyrosine kinase 2)
- EGLN2 (egl-9 family hypoxia inducible factor 2)
- MPG (N-methylpurine DNA glycosylase)
- STARD3 (StAR related lipid transfer domain containing 3)
- PGLS (6-phosphogluconolactonase)
- ARSA (arylsulfatase A)
- RELA (RELA proto-oncogene, NF-kB subunit)
- OGFR (opioid growth factor receptor)
- TBC1D25 (TBC1 domain family member 25)
- MOB2 (MOB kinase activator 2)
- JOSD2 (Josephin domain containing 2)
- G6PD (glucose-6-phosphate dehydrogenase)
- PEX16 (peroxisomal biogenesis factor 16)
- AP5Z1 (adaptor related protein complex 5 subunit zeta 1)
- SIRT6 (sirtuin 6)
- GRK6 (G protein-coupled receptor kinase 6)
- CCND3 (cyclin D3)
- FBXW5 (F-box and WD repeat domain containing 5)
- SHKBP1 (SH3KBP1 binding protein 1)
- RPS6KB2 (ribosomal protein S6 kinase B2)
- MAP2K3 (mitogen-activated protein kinase kinase 3)
- CCDC22 (CCC complex scaffolding subunit CCDC22)
- AIP (AHR interacting HSP90 co-chaperone)
- SSNA1 (SS nuclear autoantigen 1)
- TSSC4 (tumor suppressing subtransferable candidate 4)
- MIIP (migration and invasion inhibitory protein)
- HDAC10 (histone deacetylase 10)
- STX4 (syntaxin 4)
- CARD19 (caspase recruitment domain family member 19)
- RNPEPL1 (arginyl aminopeptidase like 1)
- CCM2 (CCM2 scaffold protein)
- ZNF524 (zinc finger protein 524)
- NR1H2 (nuclear receptor subfamily 1 group H member 2)
- TRADD (TNFRSF1A associated via death domain)
- TRABD (TraB domain containing)
- STX10 (syntaxin 10)
- SIPA1 (signal-induced proliferation-associated 1)
- ARPC1B (actin related protein 2/3 complex subunit 1B)
- NDOR1 (NADPH dependent diflavin oxidoreductase 1)
- FAM174C (family with sequence similarity 174 member C)
- EHD1 (EH domain containing 1)

Gene list: X-linked mendelian susceptibility to mycobacterial diseases due to IKBKG deficiency ORPHA:319612
